autosomal recessive nonsyndromic deafness 2
Mus musculus, Alliance of Genome Resources disease annotations

An autosomal recessive nonsyndromic deafness that has material basis in mutation in the MYO7A gene on chromosome 11q13.

Identifier: DOID:0110477
Synonyms: autosomal recessive deafness 2; AUTOSOMAL RECESSIVE NONSYNDROMIC HEARING LOSS 2; DFNB2; neurosensory nonsyndromic recessive deafness 2; NSRD2
Parent terms: is a autosomal recessive nonsyndromic deafness
Evidence codes: IEA electronic annotation; TAS traceable author statement

Associated genes (1):
- Myo7a (myosin VIIA): implicated, TAS (Myo7a<dmbo2>) PMID:23251483 | implicated via orthology, IEA based on MYO7A (Hsa), ck (Dme)
